# mmu-miR-742-3p

Organism: Mus musculus
Source: RegNetwork

Targets (496):
1700025G04Rik, 2510039O18Rik, Abca4, Abcb9, Abcf3, Abhd5, Accsl, Actb, Adamts20, Aff1, Aff4, Aftph, Agr3, Ahdc1, AI118078, Aip, Ammecr1l, Amot, Angpt2, Ankmy2, Ankrd46, Anxa2, Ap2m1, Apc, Aph1a,
Apobr, Arhgap26, Arid1a, Arid2, Arid4b, Arih2, Arl5a, Armcx1, Arpp19, Arpp21, Atp11c, Atp2b1, Atp2c1, Atxn1l, Atxn7l3, Aup1, Avil, Avl9, AW554918, Bace1, Bahd1, Bbx, BC018507, BC032203, Bcl11a,
Bcl7c, Bhlhe23, Bhlhe40, Borcs6, Bptf, C77370, Ca1, Ca10, Cadm4, Caln1, Camk1d, Camkv, Cand1, Cap2, Capstert, Casz1, Cavin3, Ccdc178, Ccdc47, Ccnd2, Ccne2, Ccser2, Cdc14b, Cdc25b, Cdc5l,
Cdh2, Cdip1, Cdk17, Cenpf, Cep112, Cep41, Cfap20dc, Chchd2l2, Chrdl1, Ciao2b, Clvs2, Cnot4, Cntn5, Coq2, Cox14, Cpd, Cpne2, Cradd, Creb5, Crem, Csnk1d, Ct55, Ctcf, Ctdspl2, Ctsk,
Cul5, Cyb5r3, Cyhr1, Cyp46a1, D630045J12Rik, Dab1, Dach2, Dapk2, Dclk1, Ddx17, Dedd, Dennd5a, Det1, Dis3l2, Dlgap1, Dlgap3, Dlgap4, Dnai4, Dnajc6, Dnal4, Dock1, Dpy19l3, Dr1, Dstn, Dtx3,
Efnb1, Eid2, Eif4a2, Eif5a, Eif6, Elavl1, Elavl3, Emd, Enox2, Entrep3, Epc2, Epha7, Esam, Esr1, Esrrg, Ext2, Fam91a1, Fate1, Fbxl14, Fbxo33, Fbxo9, Fkbp1a, Fkbp4, Fkbp5, Fmod,
Fnbp1l, Foxj3, Foxp1, Foxp2, Fstl4, Fzd10, G3bp2, Gadl1, Gan, Garre1, Gatm, Gdap2, Gfpt2, Ghr, Glcci1, Gls2, Gnai1, Gnaq, Gnb2, Gpatch1, Gpatch8, Gpd2, Gpr12, Gprc5b, Gria1,
Gria2, Grik3, Hap1, Hapstr1, Hdac3, Hectd1, Hells, Herpud1, Hivep2, Hk3, Hmgn2, Hmgxb3, Hnrnph1, Hnrnpk, Hoxa5, Hoxb7, Hoxb8, Hoxd9, Hpcal4, Hs6st2, Hycc2, Igfbp4, Igsf3, Il12b, Insm1,
Ipo9, Irf2bp1, Itga3, Itga7, Itgb5, Itm2b, Jarid2, Jmjd1c, Kcnj1, Kdm3b, Kdm4b, Kdm5b, Khdc4, Kifap3, Kit, Kitl, Kmt2a, Kmt5b, Lamp2, Lats2, Lbp, Lbr, Lce1m, Lemd3, Limd2,
Lipf, Lmna, Lmo2, Lmo4, Lratd1, Lrch4, Lrrc17, Ltbp3, Maml1, Maml2, Mansc1, Map2, Map2k1, Map3k8, Map4k4, Marcks, Mas1, Matr3, Meaf6, Med1, Mef2c, Mitf, Morc3, Mpc1, Mras,
Ms4a4b, Msi2, Mthfd2, Mtmr4, Mtmr6, Mtpn, Mycbp2, Myf6, Myl12b, Myo10, Myo9a, Myog, Nbeal1, Ncdn, Ncor1, Nectin1, Nefl, Nek9, Neo1, Nf1, Nfat5, Nfia, Nicn1, Nipbl, Nlgn1,
Nlrp4a, Nppc, Nptx1, Nr3c2, Nr4a2, Nrep, Nsf, Nup153, Nxph1, Oaz1, Odf4, Ormdl2, Ovol1, P4ha2, Pabpc1l, Pafah1b2, Pak1, Pak3, Pak5, Paqr9, Parp8, Pcbp2, Pcdh8, Pcdhga11, Pcdhga12,
Pcdhga3, Pcdhga8, Pcdhga9, Pcdhgb6, Pcdhgc3, Pcdhgc4, Pcdhgc5, Pcgf1, Pcnx3, Pde1c, Pde4b, Pde6d, Pdia6, Pdpk1, Pdzd2, Pex2, Pgm3, Phf6, Pithd1, Pitpna, Plagl2, Plekhg3, Plin2, Plk4, Ppfia2,
Ppm1g, Ppp2cb, Ppp2r5a, Ppp2r5c, Ppp3r1, Prdm1, Prdm16, Prkar2b, Psg27, Ptbp2, Ptp4a1, Ptp4a2, Ptpn1, Ptpn2, Ptprg, Ptprj, Pus7, Qki, Rab28, Rab2a, Rabgap1l, Rad23b, Rad54l2, Rai14, Rap2a,
Rapgef2, Rasl11a, Rbm14, Rbm26, Rbpj, Rc3h2, Rcan3, Rere, Rfx1, Rfx5, Rhobtb1, Ring1, Rlim, Rnd3, Rnf14, Rnf145, Rnf150, Rnf166, Rnf19a, Rpe, Rps6kb1, Rsbn1, Rundc3b, Rwdd4a, Samd8,
Saraf, Sbno1, Scai, Scarf2, Scin, Scn2b, Sec62, Sema4f, Sema6d, Serp1, Serpinb12, Setd3, Sh3rf2, Shoc2, Sin3a, Sir2l1, Slc17a4, Slc25a36, Slc31a1, Slc34a2, Slc35f1, Slc38a2, Slc43a1, Slc7a3, Slco3a1,
Smad6, Smarca5, Smarcd2, Smndc1, Socs7, Sowaha, Sp4, Spats2l, Spire1, Spsb4, Sptbn1, Sptbn4, Srebf1, Srgap1, Srpra, Srsf11, Srsf6, Ssh3, Stag2, Stbd1, Stk38, Strada, Sub1, Suz12, Syncrip,
Syngr3, Sypl1, Syvn1, Tada2a, Tank, Taok1, Tardbp, Tbr1, Tcf4, Tcof1, Tcp11l2, Tex14, Tfap2b, Tfg, Tigar, Tle3, Tm9sf2, Tm9sf3, Tmem106b, Tmem108, Tmem109, Tmem158, Tmem213, Tmem255a, Tmem64,
Tnpo1, Tnrc6a, Tnrc6b, Trio, Trip10, Trp63, Tsc22d3, Tsg101, Tspan3, Tsr2, Txlng, Uba2, Ube2d2a, Ubr1, Uimc1, Uqcc1, Usp16, Usp34, Usp39, Uts2b, Vangl1, Vcan, Vopp1, Vps18, Wdtc1,
Wnk3, Wwox, Wwp1, Xpo1, Yeats4, Ythdf2, Zbtb10, Zbtb11, Zbtb20, Zbtb34, Zbtb4, Zc3h15, Zc3h7a, Zcchc12, Zdhhc13, Zdhhc18, Zeb2, Zfp711, Zmym2, Zmym3, Zswim6
